Organism: Homo sapiens
Source: miEAA, NPInter precursor

microRNAs (2):
hsa-mir-29c, hsa-mir-107

microRNA set: ADSL
